# PcG protein complex

Organism: Canis lupus familiaris
Source: Gene Ontology annotations
Aspect: cellular component
Evidence codes: IBA biological aspect of ancestor; IEA electronic annotation; ISS sequence or structural similarity

A chromatin-associated multiprotein complex containing Polycomb Group proteins. In Drosophila, Polycomb group proteins are involved in the long-term maintenance of gene repression, and PcG protein complexes associate with Polycomb group response elements (PREs) in target genes to regulate higher-order chromatin structure.

Genes annotated directly (1):
- RING1 (ring finger protein 1): part of, ISS; IBA; IEA

Genes annotated directly: part of, IEA (26):
A0A8I3MU03 ZNF19 SCML2 ZNF362 BMI1 PCGF3 ZNF648 CBX8 SKP1 ZNF383 PHC3 ZFP1 PCGF6 A0A8I3MCV7 CBX4 LOC119870876 PCGF2 SUZ12 ZFP28 PCGF1 ZSCAN4 CBX2 PHC2 PHC1 PCGF5
ZNF410

Genes annotated directly: part of, IBA; IEA (4):
YY1, CBX7, ZFP42, RNF2

Further genes annotated to more specific terms (18):
- MTF2 (metal response element binding transcription factor 2)
- ASXL1 (ASXL transcriptional regulator 1)
- DNMT3L (DNA methyltransferase 3 like)
- RBBP4 (RB binding protein 4, chromatin remodeling factor)
- TRIM37 (tripartite motif containing 37)
- ASXL2 (ASXL transcriptional regulator 2)
- SAMD7 (sterile alpha motif domain containing 7)
- CBX6 (chromobox 6)
- JARID2 (jumonji and AT-rich interaction domain containing 2)
- EPOP (elongin BC and polycomb repressive complex 2 associated protein)
- ASXL3 (ASXL transcriptional regulator 3)
- AEBP2 (AE binding protein 2)
- HDAC2 (histone deacetylase 2)
- EZH2 (enhancer of zeste 2 polycomb repressive complex 2 subunit)
- PHF1 (PHD finger protein 1)
- PHF19 (PHD finger protein 19)
- EED (embryonic ectoderm development)
- EZH1 (enhancer of zeste 1 polycomb repressive complex 2 subunit)

Identifier: GO:0031519
Synonyms: Polycomb Group protein complex
Parent terms: is a nuclear protein-containing complex
Child terms with annotated genes: ESC/E(Z) complex (14); PRC1 complex (15); PR-DUB complex (3)
